# GO0045006 dna deamination

Organism: Homo sapiens
Source: miEAA, miRWalk GO mature

microRNAs (2):
- hsa-miR-31-5p
- hsa-miR-92a-3p
